Organism: Homo sapiens
Source: Enrichr library Virus-Host PPI P-HIPSTer 2020
Set type: human proteins that interact, or are predicted to interact, with a virus or viral protein
Resource: http://phipster.org/

Genes (18):
BCS1L ATAD3A TAP2 TERF2 BRCA1 SRC STAT1 TK1 GRB2 MCM7 PSMC4 PAICS ARRB2 TERF1 ATM VCP PKM STAT3

Gene set: Human rhinovirus A61 2C
